Organism: Rattus norvegicus
Source: Gene Ontology annotations
Aspect: molecular function
Evidence codes: IEA electronic annotation

Genes annotated directly (1):
- Nmt1 (N-myristoyltransferase 1): enables, IEA

GO term: CoA-dependent peptidyl-lysine N6-myristoyltransferase activity
Catalysis of the reaction: L-lysyl-[protein] + tetradecanoyl-CoA = CoA + H+ + N(6)-tetradecanoyl-L-lysyl-[protein].
Identifier: GO:0140770
Parent terms: is a peptidyl-lysine N6-myristoyltransferase activity
